# Congenital lipoid adrenal hyperplasia

Organism: Homo sapiens
Source: Enrichr library Rare Diseases AutoRIF Gene Lists
Set type: genes associated with a disease
Resource: https://amp.pharm.mssm.edu/geneshot/

Genes (46):
ACOT2, AIRE, AKR1C2, ANG, CA2, CAMK1, CD68, CRH, CYP11A1, CYP17A1, CYP19A1, CYP21A2, EBP, F2, FDX1, FDXR, GCG, GPT, GRP, HSD17B3, HSD3B2, LIPE, MC2R, MECP2, MRAP,
NPC1, NR0B1, NR4A1, NR5A1, PGD, POLE, POMC, POR, RET, SF1, SP1, SRD5A2, STAR, STARD3, STARD4, STARD5, STARD6, TRH, TRIO, TSPO, VDAC1
